Organism: Homo sapiens
Source: Probes & Drugs

Targets (4):
- TGM1 (transglutaminase 1): biochemical pActivity 5.39
- F13A1 (coagulation factor XIII A chain): covalent; biochemical pActivity 6.48
- TGM3 (transglutaminase 3): covalent
- TGM2 (transglutaminase 2): biochemical pActivity 7.27

Compound: PD139609
